Organism: Homo sapiens
Source: DSigDB
Evidence: kinase inhibitor profiling, GSK panel

Targets (2):
- CDK2 (cyclin dependent kinase 2): 13.14% of control activity at 1uM
- KIT (KIT proto-oncogene, receptor tyrosine kinase): 13.57% of control activity at 1uM

Compound: GW831091X
